quercetin 3-O-methyltransferase activity
Arabidopsis thaliana, Gene Ontology annotations

Catalysis of the reaction: S-adenosyl-L-methionine + 3,5,7,3',4'-pentahydroxyflavone = S-adenosyl-L-homocysteine + 3-methoxy-5,7,3',4'-tetrahydroxy-flavone.

Identifier: GO:0030755
Parent terms: is a S-adenosylmethionine-dependent methyltransferase activity
Aspect: molecular function
Evidence codes: IDA direct assay

Genes annotated directly (1):
- OMT1 (O-methyltransferase 1): enables, IDA PMID:10700397
